# Megaloblastic erythroid hyperplasia

Organism: Homo sapiens
Source: Human Phenotype Ontology gene annotations

Genes with this phenotype in their diseases (3):
- CBLIF (cobalamin binding intrinsic factor): Congenital intrinsic factor deficiency (ORPHA:332, occasional); hereditary intrinsic factor deficiency (OMIM:261000)
- SF3B1 (splicing factor 3b subunit 1): Acquired idiopathic sideroblastic anemia (ORPHA:75564, frequent)
- TET2 (tet methylcytosine dioxygenase 2): Acquired idiopathic sideroblastic anemia (ORPHA:75564, frequent)

Identifier: HP:0200143
Parent terms: is a Erythroid hyperplasia
